# sterol transport

Organism: Arabidopsis thaliana
Source: Gene Ontology annotations
Aspect: biological process
Evidence codes: IBA biological aspect of ancestor; IEA electronic annotation

The directed movement of sterols into, out of or within a cell, or between cells, by means of some agent such as a transporter or pore. Sterols are steroids with one or more hydroxyl groups and a hydrocarbon side-chain in the molecule.

Genes annotated directly (2):
- AT3G11780 (MD-2-related lipid recognition domain-containing protein / ML domain-containing protein): involved in, IEA
- AT4G38350 (Patched family protein): involved in, IEA

Genes annotated directly: involved in, IBA (4):
- AT5G23840 (MD-2-related lipid recognition domain-containing protein)
- AT5G23820 (MD-2-related lipid recognition domain-containing protein)
- AT5G23830 (MD-2-related lipid recognition domain-containing protein)
- AT1G42470 (Patched family protein)

Genes annotated directly: involved in, IEA; IBA (5):
- AT2G26370 (MD-2-related lipid recognition domain-containing protein)
- AT1G45015 (MD-2-related lipid recognition domain-containing protein)
- AT5G06480 (Immunoglobulin E-set superfamily protein)
- AT3G44100 (MD-2-related lipid recognition domain-containing protein)
- AT2G16005 (MD-2-related lipid recognition domain-containing protein)

Further genes annotated to more specific terms (3):
- ARV1 (ARV1 family protein)
- ARV2 (Arv1-like protein)
- AT5G16210 (HEAT repeat-containing protein)

Identifier: GO:0015918
Parent terms: is a lipid transport; is a organic hydroxy compound transport
Child terms with annotated genes: cholesterol transport (2); intracellular sterol transport (9)
